microRNA set: chr3 35737908 35737986
Species: Gallus gallus
Database: miEAA, miRBase Cluster precursor

microRNAs (2):
gga-mir-1784, gga-mir-1784b
